Organism: Homo sapiens
Source: Harmonizome dataset HMDB Metabolites of Enzymes
Set type: metabolite
Association: protein-metabolite associations by manual literature curation
Measurement: association by literature curation

Genes (39):
B3GALT5, B3GNT5, CD1A, CD1B, CD1C, CD1D, CD1E, CPTP, GBA2, GBGT1, GLTP, GLTPD2, GM2A, GPAA1, LBP, NPC2, PIGA, PIGB, PIGC, PIGF, PIGG, PIGH, PIGK, PIGL, PIGM,
PIGN, PIGO, PIGP, PIGQ, PIGS, PIGT, PIGU, PIGV, PIGW, PIGX, PIGY, PIGZ, PLEKHA8, PLEKHA8P1

Gene list: Ganglioside GT3 (d18:1/12:0)
Link: http://www.hmdb.ca/metabolites/HMDB12067
